BMPR1A (Homo sapiens): relations recorded in curated interaction databases

BMPR1A interacts with ACADSB (BioGRID) [PMID 27684187]; ACVR1 (IntAct/BioGRID) [PMID 18436533, 26186194, 28514442, 33961781]; ACVR2A (BioGRID) [PMID 15940369]; ACVR2B (BioGRID) [PMID 33961781]; ADGRG5 (IntAct/BioGRID) [PMID 28514442, 33961781]; ADSL (BioGRID) [PMID 27684187]; ALDOB (IntAct/BioGRID) [PMID 24412244]; AMHR2 (BioGRID) [PMID 33961781]; AOPEP (IntAct/BioGRID) [PMID 24412244]; AP2A1 (BioGRID) [PMID 27684187]; AP2B1 (BioGRID) [PMID 27684187]; AP2M1 (BioGRID) [PMID 27684187]; APLNR (BioGRID) [PMID 33961781]; APOA1 (IntAct) [PMID 33845483]; AQP3 (BioGRID) [PMID 33961781]; ARMH4 (IntAct/BioGRID) [PMID 28514442, 33961781]; ARRDC3 (IntAct/BioGRID) [PMID 28514442, 33961781]; ATP2A2 (BioGRID) [PMID 27684187]; ATP5F1A (BioGRID) [PMID 27684187]; ATP5F1C (BioGRID) [PMID 27684187]; AVPR1B (BioGRID) [PMID 33961781]; BAMBI (BioGRID) [PMID 19758997]; BMP2 (BIND/IntAct/DIP/BioGRID) [PMID 10692589, 10712517, 10880444, 10881198, 11263668, 15064755 and 6 more]; BMP4 (BIND/IntAct/BioGRID/HPRD) [PMID 8006002, 10881198, 11241215, 20860622, 21054789, 27684187 and 1 more]; BMP5 (HPRD) [PMID 11580864].
BMPR1A interacts with BMP6 (BioGRID/HPRD) [PMID 10504300, 18070108]; BMP7 (BioGRID/HPRD) [PMID 7791754, 8006002, 18070108]; BMPR1B (BioGRID/HPRD) [PMID 10712517]; BMPR2 (DIP/BioGRID/HPRD) [PMID 7791754, 10712517]; BSND (BioGRID) [PMID 33961781]; C19orf18 (BioGRID) [PMID 33961781]; C3orf52 (BioGRID) [PMID 33961781]; CAD (BioGRID) [PMID 27684187]; CADM4 (BioGRID) [PMID 33961781]; CAND1 (BioGRID) [PMID 27684187]; CANX (BioGRID) [PMID 27684187, 36736316]; CAV1 (BioGRID) [PMID 15657086]; CCDC6 (BioGRID) [PMID 33961781]; CD59 (BioGRID) [PMID 27684187]; CD83 (IntAct/BioGRID) [PMID 28514442, 33961781]; CDC42 (BioGRID) [PMID 31871319]; CDK8 (IntAct/BioGRID) [PMID 24412244]; CDK9 (BioGRID) [PMID 27684187]; CIB2 (BioGRID) [PMID 33961781]; CLDND1 (IntAct/BioGRID) [PMID 26186194, 28514442, 33961781]; CLTC (BioGRID) [PMID 27684187]; CNOT2 (BioGRID) [PMID 27684187]; CRIPTO (BioGRID) [PMID 28126904]; CRLF2 (BioGRID) [PMID 33961781]; CTLA4 (BioGRID) [PMID 33961781].
BMPR1A interacts with CTNNB1 (BioGRID) [PMID 27684187]; CTSV (IntAct/BioGRID) [PMID 24412244]; CTXN1 (BioGRID) [PMID 33961781]; CX3CL1 (BioGRID) [PMID 33961781]; DESI2 (BioGRID) [PMID 33961781]; DHCR7 (BioGRID) [PMID 27684187]; DIS3 (BioGRID) [PMID 27684187]; DNAJC11 (BioGRID) [PMID 27684187]; EDAR (BioGRID) [PMID 33961781]; EEF1A1 (BioGRID) [PMID 27684187]; FAM171B (IntAct/BioGRID) [PMID 28514442, 33961781]; FANCC (IntAct/BioGRID) [PMID 24412244]; FBP1 (IntAct/BioGRID) [PMID 24412244]; FBP2 (IntAct/BioGRID) [PMID 24412244]; FKBP1A (BioGRID) [PMID 9663660]; FKBP1B (BioGRID) [PMID 15351706]; FLOT2 (BioGRID) [PMID 27684187]; FSHR (IntAct/BioGRID) [PMID 28514442, 33961781]; FST (BioGRID) [PMID 16198295]; FSTL1 (IntAct) [PMID 20860622]; FURIN (BioGRID) [PMID 33961781]; GALNT12 (IntAct/BioGRID) [PMID 24412244]; GDF5 (IntAct/BioGRID/HPRD) [PMID 9525338, 11282024, 16127465, 19229295, 21543859]; GDF6 (BioGRID/HPRD) [PMID 9525338]; GDF9 (HPRD) [PMID 12135884].
BMPR1A interacts with GFPT1 (BioGRID) [PMID 27684187]; GINM1 (BioGRID) [PMID 26186194]; GNAI2 (BioGRID) [PMID 27684187]; HAVCR2 (IntAct/BioGRID) [PMID 28514442, 33961781]; HDAC2 (BioGRID) [PMID 27684187]; HEPACAM2 (IntAct/BioGRID) [PMID 26186194, 28514442, 33961781]; HLA-A (BioGRID) [PMID 27684187]; HMGCS1 (BioGRID) [PMID 19953087]; HOXC8 (HPRD) [PMID 11139569]; HRAS (IntAct/BioGRID) [PMID 24412244]; HSP90AA1 (BioGRID) [PMID 22939624, 27684187]; HSP90AB1 (IntAct/BioGRID) [PMID 22939624, 27684187]; HSPA5 (BioGRID) [PMID 27684187]; HSPA8 (BioGRID) [PMID 27684187]; IFNAR1 (BioGRID) [PMID 33961781]; IFNGR1 (IntAct/BioGRID) [PMID 28514442, 33961781]; IGDCC4 (BioGRID) [PMID 33961781]; IGFBP3 (IntAct/BioGRID) [PMID 24412244]; IGSF1 (BioGRID) [PMID 11266516]; IL17RB (IntAct/BioGRID) [PMID 28514442, 33961781]; IL1R1 (IntAct/BioGRID) [PMID 28514442, 33961781]; IL20RB (BioGRID) [PMID 33961781]; IL32 (BioGRID) [PMID 33961781]; IL4R (IntAct/BioGRID) [PMID 28514442]; INSRR (BioGRID) [PMID 33961781].
BMPR1A interacts with KCNC3 (BioGRID) [PMID 33961781]; KCNE3 (BioGRID) [PMID 33961781]; KCNE4 (BioGRID) [PMID 33961781]; KCNK18 (BioGRID) [PMID 33961781]; LITAF (IntAct/BioGRID) [PMID 28514442, 33961781]; LMNB1 (BioGRID) [PMID 27684187]; LRRIQ1 (IntAct/BioGRID) [PMID 28514442, 33961781]; LYN (BioGRID) [PMID 27684187]; MANSC1 (IntAct/BioGRID) [PMID 28514442, 33961781]; MAP2K1 (IntAct/BioGRID) [PMID 24412244]; MAP2K2 (BioGRID) [PMID 27684187]; MARCHF1 (BioGRID) [PMID 33961781]; MARCHF4 (BioGRID) [PMID 33961781]; MAS1 (IntAct/BioGRID) [PMID 28514442, 33961781]; MICB (BioGRID) [PMID 33961781]; MKRN2 (BioGRID) [PMID 32460013]; MRAP2 (IntAct/BioGRID) [PMID 28514442, 33961781]; MSANTD3 (IntAct/BioGRID) [PMID 24412244]; MYO1C (BioGRID) [PMID 27684187]; NDUFA10 (BioGRID) [PMID 27684187]; NDUFS1 (BioGRID) [PMID 27684187]; NEDD4 (BioGRID) [PMID 19953087]; NEDD4L (BioGRID) [PMID 19953087]; OPALIN (BioGRID) [PMID 33961781]; OR1M1 (BioGRID) [PMID 33961781].
BMPR1A interacts with OSTF1 (BioGRID) [PMID 36736316]; OTUB1 (BioGRID) [PMID 25872870]; PCBP1 (BioGRID) [PMID 27684187]; PCDHA8 (BioGRID) [PMID 33961781]; PCDHB3 (BioGRID) [PMID 33961781]; PCM1 (BioGRID) [PMID 33961781]; PDCD1 (IntAct/BioGRID) [PMID 28514442, 33961781]; PDGFRB (IntAct/BioGRID) [PMID 28514442]; PEG10 (BioGRID) [PMID 15611116]; PIGH (BioGRID) [PMID 33961781]; PRKDC (BioGRID) [PMID 27684187]; PSMD14 (BioGRID) [PMID 31685442]; PTGER3 (IntAct/BioGRID) [PMID 26186194, 28514442, 33961781]; RAC3 (BioGRID) [PMID 31871319]; RAN (BioGRID) [PMID 27684187]; RASA1 (IntAct/BioGRID) [PMID 24412244]; RET (BioGRID) [PMID 33961781]; RGMB (BioGRID) [PMID 15671031]; RHOA (BioGRID) [PMID 31871319]; RHOB (BioGRID) [PMID 31871319]; RHOC (BioGRID) [PMID 31871319]; RHOJ (BioGRID) [PMID 31871319]; RHOU (BioGRID) [PMID 31871319]; RNF133 (BioGRID) [PMID 33961781]; RNF149 (BioGRID) [PMID 33961781].
BMPR1A interacts with RPRM (BioGRID) [PMID 33961781]; RUNX2 (BioGRID) [PMID 16613856]; RUSF1 (IntAct/BioGRID) [PMID 28514442]; RUVBL2 (BioGRID) [PMID 27684187]; SEC61A2 (BioGRID) [PMID 27684187]; SEC61B (IntAct/BioGRID) [PMID 24412244]; SF3B4 (BioGRID/HPRD) [PMID 15351706]; SFRP2 (IntAct/BioGRID) [PMID 24412244]; SFRP4 (IntAct/BioGRID) [PMID 24412244]; SHISA3 (BioGRID) [PMID 33961781]; SHMT2 (BioGRID) [PMID 27684187]; SLC20A1 (IntAct/BioGRID) [PMID 28514442, 33961781]; SLC25A1 (BioGRID) [PMID 27684187]; SLC31A1 (BioGRID) [PMID 33961781]; SMAD1 (IntAct/BioGRID/HPRD) [PMID 9136927, 11438941, 24412244]; SMAD6 (BioGRID) [PMID 20663871]; SMAD7 (BioGRID) [PMID 15148321, 20663871]; SMIM5 (BioGRID) [PMID 33961781]; SMURF1 (BioGRID) [PMID 12857866]; SNX11 (IntAct/BioGRID) [PMID 26186194, 28514442, 33961781]; TAB1 (HPRD) [PMID 9663660]; TBK1 (BioGRID) [PMID 27684187]; TBXA2R (BioGRID) [PMID 33961781]; TERF2 (BioGRID) [PMID 27684187]; TGFA (BioGRID) [PMID 33961781].
BMPR1A interacts with TGFB1 (IntAct/BioGRID) [PMID 24412244]; TGFBR2 (IntAct/BioGRID) [PMID 26186194, 28514442, 33961781]; TGFBRAP1 (HPRD) [PMID 11278302]; TGOLN2 (BioGRID) [PMID 35696571]; TICAM2 (BioGRID) [PMID 33961781]; TLR2 (IntAct/BioGRID) [PMID 28514442, 33961781]; TMEM150A (BioGRID) [PMID 33961781]; TMEM200A (BioGRID) [PMID 33961781]; TMEM204 (BioGRID) [PMID 33961781]; TMEM52B (IntAct/BioGRID) [PMID 28514442, 33961781]; TMEM59 (BioGRID) [PMID 33961781]; TMEM98 (BioGRID) [PMID 33961781]; TMEM9B (BioGRID) [PMID 33961781]; TNFRSF10A (IntAct/BioGRID) [PMID 28514442, 33961781]; TPCN2 (IntAct/BioGRID) [PMID 28514442, 33961781]; TRIM25 (BioGRID) [PMID 29117863]; TRIM66 (BioGRID) [PMID 31753913]; TRMO (IntAct/BioGRID) [PMID 24412244]; TSC22D1 (BioGRID) [PMID 21791611]; TSPAN17 (BioGRID) [PMID 26186194]; TUBB (BioGRID) [PMID 27684187]; TUBB3 (BioGRID) [PMID 27684187]; TUFM (BioGRID) [PMID 27684187]; USP15 (BioGRID) [PMID 24850914]; VSIG4 (BioGRID) [PMID 33961781].
BMPR1A interacts with WWP2 (BioGRID) [PMID 35842443]; XPA (IntAct/BioGRID) [PMID 24412244]; YWHAQ (BioGRID) [PMID 27684187]; ZMYND11 (BioGRID/HPRD) [PMID 9663660]; ZNF189 (IntAct/BioGRID) [PMID 24412244].
BMPR1A is in a complex with BMP2 (CORUM) [PMID 10232991, 10881198, 11752591, 14687659, 15871923]; BMP4 (CORUM) [PMID 10881198, 11752591, 15871923].